# Reduced tissue phosphorylase kinase activity

Organism: Homo sapiens
Source: Human Phenotype Ontology gene annotations

Concentration or activity of phosphorylase kinase below the lower limit of normal. This enzyme can be measured in multiple tissues including leukocytes and cultured fibroblasts.

Genes with this phenotype in their diseases (4):
- PHKA1 (phosphorylase kinase regulatory subunit alpha 1): glycogen storage disease IXd (OMIM:300559)
- PHKA2 (phosphorylase kinase regulatory subunit alpha 2): glycogen storage disease IXa1 (OMIM:306000)
- PHKB (phosphorylase kinase regulatory subunit beta): glycogen storage disease IXb (OMIM:261750)
- PHKG2 (phosphorylase kinase catalytic subunit gamma 2): glycogen storage disease IXc (OMIM:613027)

Identifier: HP:6000832
Parent terms: is a Abnormal tissue enzyme concentration or activity
